Right sided atrial isomerism ORPHA:97548
Homo sapiens, Enrichr library Orphanet Augmented 2021

Set type: genes associated with a disease
Resource: http://www.orphadata.org/

Genes (101):
ADAM11 ADGRB2 ANKRD13B APC2 APLP1 ARHGAP39 ARHGDIG ARNT2 ASIC1 ASPNAT B4GALNT1 B4GALNT4 BRSK1 BRSK2 BSN C1QL1 C2CD4C CACNG7 CADM4 CAMK2N2 CAMKV CASKIN1 CBARP CDK5R2 CELSR2
CERS1 CKB CNIH2 CNTFR CSPG5 CTXN1 DIRAS1 DPF1 DPYSL4 DPYSL5 EEF1A2 EFNB3 EXTL1 FAM171A2 FAM43B FBLL1 FLRT1 GAP43 GDF1 HAPLN2 HCN2 HRH3 IL17D JPH3 KCNC1
KCNF1 KCNJ4 KCNQ2 KIF1A LINGO1 LRRC4B MAPK4 MAPK8IP1 MAPK8IP2 MGAT5B MPP2 MTSS2 NACAD NCAN NDRG4 NKAIN1 NLGN2 NYAP1 PALM PDIA2 PHF21B PIANP PNCK PODXL2 POU3F2
PRR36 PSD2 RAB3A RASGEF1C RCOR2 REEP2 RIMS4 SCRT1 SEPTIN3 SEZ6L2 SLC8A2 SMIM45 SNAP91 SNCB SRRM3 SYT3 TMEFF1 TMEM132A TMEM151A TMEM151B TMEM179 TMEM240 TMEM59L TUBB2B VGF
ZDHHC22
